ERAD pathway
Macaca mulatta, Gene Ontology annotations

The protein catabolic pathway which targets endoplasmic reticulum (ER)-resident proteins for degradation by the cytoplasmic proteasome. It begins with recognition of the ER-resident protein, includes retrotranslocation (dislocation) of the protein from the ER to the cytosol, protein modifications necessary for correct substrate transfer (e.g. ubiquitination), transport of the protein to the proteasome, and ends with degradation of the protein by the cytoplasmic proteasome.

Identifier: GO:0036503
Synonyms: endoplasmic reticulum-associated degradation; protein degradation by ERAD
Parent terms: is a proteasomal protein catabolic process; is a response to endoplasmic reticulum stress; is a response to chemical
Child terms with annotated genes: retrograde protein transport, ER to cytosol (18); ubiquitin-dependent glycoprotein ERAD pathway (3)
Aspect: biological process
Evidence codes: IBA biological aspect of ancestor; IEA electronic annotation

Genes annotated directly: involved in, IEA (26):
- AMFR (autocrine motility factor receptor)
- BRSK2 (BR serine/threonine kinase 2)
- CCDC47 (coiled-coil domain containing 47)
- DNAJB12 (DnaJ heat shock protein family (Hsp40) member B12)
- DNAJC10 (DnaJ heat shock protein family (Hsp40) member C10)
- EDEM1 (ER degradation enhancing alpha-mannosidase like protein 1)
- EDEM2 (ER degradation enhancing alpha-mannosidase like protein 2)
- EDEM3 (ER degradation enhancing alpha-mannosidase like protein 3)
- GET4 (guided entry of tail-anchored proteins factor 4)
- HERPUD1 (homocysteine inducible ER protein with ubiquitin like domain 1)
- LIMK2 (LIM domain kinase 2)
- PLPBP (pyridoxal phosphate binding protein)
- RHBDD1 (rhomboid domain containing 1)
- RNF185 (ring finger protein 185)
- SEC61B (SEC61 translocon subunit beta)
- SGTA (small glutamine rich tetratricopeptide repeat co-chaperone alpha)
- STT3B (STT3 oligosaccharyltransferase complex catalytic subunit B)
- TMEM129 (transmembrane protein 129, E3 ubiquitin ligase)
- TMEM67 (transmembrane protein 67)
- UBE2J2 (ubiquitin conjugating enzyme E2 J2)
- UBE4B (ubiquitination factor E4B)
- UBQLN1 (ubiquilin 1)
- UBXN6 (UBX domain protein 6)
- UBXN8 (UBX domain protein 8)
- VCP (valosin containing protein)
- WFS1 (wolframin ER transmembrane glycoprotein)

Genes annotated directly: involved in, IBA (24):
- A0A1D5Q6J4
- CALR (calreticulin)
- CALR3 (calreticulin 3)
- CANX (calnexin)
- CLGN (calmegin)
- F7ALC4
- FAF1 (Fas associated factor 1)
- FBXO17 (F-box protein 17)
- FBXO2 (F-box protein 2)
- FBXO44 (F-box protein 44)
- FBXO6 (F-box protein 6)
- HSPA5 (heat shock protein family A (Hsp70) member 5)
- MAN1A2 (mannosidase alpha class 1A member 2)
- MAN1C1 (mannosidase alpha class 1C member 1)
- MARCHF6 (membrane associated ring-CH-type finger 6)
- NCCRP1 (NCCRP1, F-box associated domain containing)
- NPLOC4 (NPL4 homolog, ubiquitin recognition factor)
- PSMC6 (proteasome 26S subunit, ATPase 6)
- RHBDD2 (rhomboid domain containing 2)
- RNF121 (ring finger protein 121)
- RNF145 (ring finger protein 145)
- RNF175 (ring finger protein 175)
- SEL1L2 (SEL1L2 adaptor subunit of ERAD E3 ubiquitin ligase)
- UBXN10 (UBX domain protein 10)

Genes annotated directly: involved in, IEA; IBA (11):
AUP1, BAG6, DERL1, ERLEC1, ERLIN2, MAN1A1, MAN1B1, OS9, SEL1L, UBE2G2, UBE4A

Genes annotated directly: involved in, IBA; IEA (22):
- TMUB1 (transmembrane and ubiquitin like domain containing 1)
- YOD1 (YOD1 deubiquitinase)
- UBQLN2 (ubiquilin 2)
- DERL3 (derlin 3)
- TRIM13 (tripartite motif containing 13)
- DNAJB9 (DnaJ heat shock protein family (Hsp40) member B9)
- FAF2 (Fas associated factor family member 2)
- SYVN1 (synoviolin 1)
- FOXRED2 (FAD dependent oxidoreductase domain containing 2)
- ECPAS (Ecm29 proteasome adaptor and scaffold)
- ERLIN1 (ER lipid raft associated 1)
- UBE2J1 (ubiquitin conjugating enzyme E2 J1)
- RNF103 (ring finger protein 103)
- USP19 (ubiquitin specific peptidase 19)
- UBXN4 (UBX domain protein 4)
- TMUB2 (transmembrane and ubiquitin like domain containing 2)
- JKAMP (JNK1/MAPK8 associated membrane protein)
- HSP90B1 (heat shock protein 90 beta family member 1)
- RNF5 (ring finger protein 5)
- DERL2 (derlin 2)
- UFD1 (ubiquitin recognition factor in ER associated degradation 1)
- RNF139 (ring finger protein 139)

Further genes annotated to more specific terms (4):
F6TSW2 BCAP31 BCAP29 HM13
